corrinoid adenosyltransferase activity
Caenorhabditis elegans, Gene Ontology annotations

Catalysis of the reaction: 2 ATP + 2 corrinoid + reduced [electron-transfer flavoprotein] = 2 adenosylcorrinoid + 3 H+ + oxidized [electron-transfer flavoprotein] + 2 triphosphate. The corrinoid can be cob(II)yrinate a,c diamide, cob(II)inamide or cob(II)alamin.

Identifier: GO:0008817
Parent terms: is a transferase activity, transferring alkyl or aryl (other than methyl) groups
Aspect: molecular function
Evidence codes: IBA biological aspect of ancestor; IEA electronic annotation

Genes annotated directly (1):
- mmab-1 (Corrinoid adenosyltransferase MMAB): enables, IBA; IEA
